Gene set: SSBP3
Species: Homo sapiens
Database: Harmonizome dataset Pathway Commons Protein-Protein Interactions
Description: single stranded DNA binding protein 3.  (NCBI Entrez Gene Database, 23648)
Link: http://www.ncbi.nlm.nih.gov/gene/23648
Set type: interacting protein
Association: protein-protein associations from low-throughput or high-throughput protein-protein interaction data
Measurement: association by data aggregation

Genes (87):
- AASDHPPT (aminoadipate-semialdehyde dehydrogenase-phosphopantetheinyl transferase)
- ACTL6A (actin like 6A)
- ANKEF1 (ankyrin repeat and EF-hand domain containing 1)
- APP (amyloid beta precursor protein)
- ARNT2 (aryl hydrocarbon receptor nuclear translocator 2)
- ATG13 (autophagy related 13)
- BAZ1B (bromodomain adjacent to zinc finger domain 1B)
- BAZ2A (bromodomain adjacent to zinc finger domain 2A)
- BCL11B (BCL11 transcription factor B)
- CBFA2T2 (CBFA2/RUNX1 partner transcriptional co-repressor 2)
- CBFA2T3 (CBFA2/RUNX1 partner transcriptional co-repressor 3)
- CBX1 (chromobox 1)
- CBX3 (chromobox 3)
- CBX8 (chromobox 8)
- CDC37 (cell division cycle 37, HSP90 cochaperone)
- CHD3 (chromodomain helicase DNA binding protein 3)
- CHD4 (chromodomain helicase DNA binding protein 4)
- CREB1 (cAMP responsive element binding protein 1)
- CSNK1D (casein kinase 1 delta)
- EPAS1 (endothelial PAS domain protein 1)
- FLNA (filamin A)
- GLDC (glycine decarboxylase)
- GLRX3 (glutaredoxin 3)
- HBS1L (HBS1 like translational GTPase)
- HCLS1 (hematopoietic cell-specific Lyn substrate 1)
- HDAC1 (histone deacetylase 1)
- HDAC2 (histone deacetylase 2)
- HNRNPA2B1 (heterogeneous nuclear ribonucleoprotein A2/B1)
- IPO9 (importin 9)
- KDM1A (lysine demethylase 1A)
- LCK (LCK proto-oncogene, Src family tyrosine kinase)
- LDB1 (LIM domain binding 1)
- LDB2 (LIM domain binding 2)
- LMX1B (LIM homeobox transcription factor 1 beta)
- LYL1 (LYL1 basic helix-loop-helix family member)
- MAPK3 (mitogen-activated protein kinase 3)
- MBD3 (methyl-CpG binding domain protein 3)
- MTA2 (metastasis associated 1 family member 2)
- OBSL1 (obscurin like cytoskeletal adaptor 1)
- PBRM1 (polybromo 1)
- PLK1 (polo like kinase 1)
- PPP2R2D (protein phosphatase 2 regulatory subunit Bdelta)
- PPP5C (protein phosphatase 5 catalytic subunit)
- PRKAA1 (protein kinase AMP-activated catalytic subunit alpha 1)
- PRKAA2 (protein kinase AMP-activated catalytic subunit alpha 2)
- PRKAB1 (protein kinase AMP-activated non-catalytic subunit beta 1)
- PRKAB2 (protein kinase AMP-activated non-catalytic subunit beta 2)
- PRKAG1 (protein kinase AMP-activated non-catalytic subunit gamma 1)
- PRKAG2 (protein kinase AMP-activated non-catalytic subunit gamma 2)
- PYCR3 (pyrroline-5-carboxylate reductase 3)
- RB1 (RB transcriptional corepressor 1)
- RB1CC1 (RB1 inducible coiled-coil 1)
- RCOR1 (REST corepressor 1)
- RFC1 (replication factor C subunit 1)
- RSF1 (remodeling and spacing factor 1)
- RUNX1 (RUNX family transcription factor 1)
- RUNX1T1 (RUNX1 partner transcriptional co-repressor 1)
- RUVBL1 (RuvB like AAA ATPase 1)
- SAP30 (Sin3A associated protein 30)
- SKIL (SKI like proto-oncogene)
- SMAD2 (SMAD family member 2)
- SMAD4 (SMAD family member 4)
- SMARCA2 (SWI/SNF related BAF chromatin remodeling complex subunit ATPase 2)
- SMARCA4 (SWI/SNF related BAF chromatin remodeling complex subunit ATPase 4)
- SMARCA5 (SNF2 related chromatin remodeling ATPase 5)
- SMARCE1 (SWI/SNF related BAF chromatin remodeling complex subunit E1)
- SNW1 (SNW domain containing 1)
- SSBP2 (single stranded DNA binding protein 2)
- SSBP4 (single stranded DNA binding protein 4)
- SSRP1 (structure specific recognition protein 1)
- SUPT16H (SPT16 homolog, facilitates chromatin remodeling subunit)
- SUPT5H (SPT5 homolog, DSIF elongation factor subunit)
- TAL1 (TAL bHLH transcription factor 1, erythroid differentiation factor)
- TCF12 (transcription factor 12)
- TCF3 (transcription factor 3)
- TCF4 (transcription factor 4)
- TDP1 (tyrosyl-DNA phosphodiesterase 1)
- TRIM33 (tripartite motif containing 33)
- UBC (ubiquitin C)
- ULK2 (unc-51 like autophagy activating kinase 2)
- WDR26 (WD repeat domain 26)
- WDR6 (WD repeat domain 6)
- YAF2 (YY1 associated factor 2)
- YEATS4 (YEATS domain containing 4)
- YWHAE (tyrosine 3-monooxygenase/tryptophan 5-monooxygenase activation protein epsilon)
- YWHAH (tyrosine 3-monooxygenase/tryptophan 5-monooxygenase activation protein eta)
- ZNF226 (zinc finger protein 226)
